Organism: Rattus norvegicus
Source: miEAA, miRBase Seed family mature

microRNAs (1):
rno-miR-3068-3p

microRNA set: GUGAAUU
